# palmitoyltransferase complex

Organism: Caenorhabditis elegans
Source: Gene Ontology annotations
Aspect: cellular component
Evidence codes: IBA biological aspect of ancestor

A protein complex with palmitoyltransferase activity.

Genes annotated directly (1):
- Y57G11C.33 (Ras modification protein ERF4): part of, IBA

Further genes annotated to more specific terms (2):
sptl-2, sptl-3

Identifier: GO:0002178
Parent terms: is a transferase complex
Child terms with annotated genes: serine palmitoyltransferase complex (2)
